CD4-positive or CD8-positive, alpha-beta T cell lineage commitment
Bos taurus, Gene Ontology annotations

The process in which an immature T cell commits to CD4-positive T cell lineage or the CD8-positive lineage of alpha-beta T cells.

Identifier: GO:0043369
Synonyms: CD4-positive or CD8-positive, alpha-beta T lymphocyte lineage commitment; CD4-positive or CD8-positive, alpha-beta T-cell lineage commitment; CD4-positive or CD8-positive, alpha-beta T-lymphocyte lineage commitment; CD4-positive/CD8-positive, alpha-beta T cell lineage commitment
Parent terms: is a T cell lineage commitment; part of positive T cell selection
Child terms with annotated genes: CD4-positive, alpha-beta T cell lineage commitment (8)
Aspect: biological process
Evidence codes: IEA electronic annotation

Genes annotated directly (1):
- SHH (sonic hedgehog signaling molecule): involved in, IEA

Further genes annotated to more specific terms (8):
BATF, CTSV, IL6, IRF4, LY9, MTOR, STAT3, TBX21
